microRNA set: LSM8
Species: Homo sapiens
Database: miEAA, miRTarBase mature

microRNAs (15):
hsa-miR-4762-3p, hsa-miR-6815-3p, hsa-miR-3192-3p, hsa-miR-8083, hsa-miR-372-5p, hsa-miR-5692a, hsa-miR-548c-3p, hsa-miR-8063, hsa-miR-138-2-3p, hsa-miR-3613-3p, hsa-miR-371b-5p, hsa-miR-129-5p, hsa-miR-616-5p, hsa-miR-373-5p, hsa-miR-371a-5p
